ZNF121 (zinc finger protein 121)
Homo sapiens, ChEA3 tissue library, lymphatic

Content: genes co-expressed with the factor in samples of this tissue

Co-expressed genes (300):
MARVELD2, PLEKHA3, HEPACAM, CACNA1A, BTBD7P1, GMFB, BROX, KLLN, SLC24A2, RNF168, TRIM13, USP8, RBFOX3, ZNG1C, NEUROD2, SLC3A1, RP3-499B10.3, SHOX, ZNF302, CEP43, AC000367.1, TMEM106B, FGF23, THAP5, LRRC69,
KCNJ3, GBP1P1, SINHCAFP3, VRK3, PPIL6, RPS6KA6, SENP5, MYADML, RP11-44M6.3, RP11-454F8.2, LRAT, RP11-113I24.1, CFAP251, BTBD9, CRB1, LIN52, LYPD4, KCNJ15, SHPRH, LIPH, HS3ST1, KAT7, RP11-111M22.2, NCALD, YIPF4,
LCMT2, CD47, DNAJC16, MARCHF6, RHOXF2B, RP11-38O23.4, UBE2N, CTD-2521M24.4, IARS2P1, SLC60A2P1, SENP7, NABP1, ZNG1E, APOBEC3D, MLLT3, GPR83, SLC25A48, KCNJ2, TUBGCP4, SCIN, PRRG3, HMGN1P14, EXPH5, NTNG1, RP11-24B13.2,
NEK8, SCYL3, ZKSCAN3, AC006509.7, CSTF1, TTPAL, RP11-154D6.2, ATAD2B, XIAP, RP11-694O4.1, TNFSF13B, MIXL1, PCDHB1, RP11-2J18.1, WFDC11, MAST4, ST8SIA1, SBNO1, ZNF573, MTHFD2P1, LDHAL6CP, SUCLG2P4, SPATA4, CCDC90B, HIF3A,
ZNF688, AIPL1, MYOG, GTF2H5, MARCKSL1P2, TMEM67, RPSAP48, RAB11FIP1, TSSC2, CARMIL1, MAFF, ARID4B, GREM1, SMPD4P1, CATSPER2P1, RP11-123C21.2, WIPF3, MMS22L, S100Z, RP11-290L7.5, PAN3, TMEM68, LRTM1, RP11-333E13.4, CCDC170,
TTC17, MOGAT3, PCDHA9, ETNK1, TRPM7, AK9, RD3, HTATSF1P1, SPATA17, ZNF81, C11orf65, ARIH1, GTF2IP13, RPS3AP46, RP11-307A17.2, GALR1, LEKR1, UBTFL9, RGS16, ZNF100, BCDIN3D, PCDH9, ACTR3C, CRYBB2P1, UBTFL11,
OR7E94P, ABHD18, AC008565.1, ZBED6, RPL7AP60, GPALPP1, HSPA4, MTCYBP3, NOG, ZNF26, RP11-354K4.1, SCAPER, REV3L, CYP20A1, CNOT9, AC092881.1, CPSF2, NR6A1, OPHN1, SVOP, CLNK, VLDLR, CCDC144BP, LATS1, ZNF568,
RP3-522P13.1, SLITRK2, TSNAX, HTN3, TECRL, HNRNPA1P54, CCDC91, EPPIN, CEP83, WDFY2, MRPL48, TYW5, AL360294.1, TBC1D32, HELZ, MTND4P30, PPM1N, HSP90AB4P, OR4A14P, ZC2HC1C, MGAT4C, ZNF493, GPM6A, RP11-2H8.4, ARHGAP15,
MIS18BP1, AMFR, AC008072.1, LRRC4C, SMAP1, RP11-16E23.4, RP11-229P13.2, DPH6, RP3-497J21.1, CDH7, RP1-228H13.1, BTN3A2, MTMR8, RASGEF1B, ORC6, GDPGP1, VTI1A, PPP5D1P, SLC25A40, PDE11A, LMOD3, ICA1L, AL513412.1, TOX4, RAD51B,
FAM76A, RPSAP36, ZNF66, TADA1, RP11-687F6.4, KLHL28, CD300LD, B3GAT2, MARVELD3, RTKN2, CCDC144CP, C2orf68, CBX5P1, FAM107A, MIDEAS, CFAP97D1, METTL22, RABGAP1L, RP11-526D8.11, ZBTB8B, ZMYM5, EYS, AKAP9, RAPGEF6, PATE4,
LRTOMT, RP11-538P18.1, EEF1A1P3, PSMD10P2, RPS6P20, RPL7P49, RP11-1109M24.13, ATF7IP, REXO1L1P, BCAS2P2, AC007906.1, RAB12, GUSBP3, RP11-217O12.1, ZNF677, B3GNT7, GNGT1, AC104978.1, RP5-1163L11.2, YAF2, DCUN1D1, UEVLD, TMEM78, MRPS23, FAAP24,
ATAD3C, L2HGDH, C2CD3, MTND5P2, RPL17P49, RP11-44F14.1, SPINK2, EXOC8, RP11-346I3.2, NRDE2, CTD-2290C23.1, SLC16A7, CFAP221, BAG4, TTLL10, KRT18P31, CIMIP5, RP11-705C15.2, SLITRK4, ZNF407, ZNF615, RP11-583F2.1, OR7M1P, ZNF90P1, MEIOC
